Organism: Homo sapiens
Source: DisGeNET, all sources
Class: Finding

Score 0.3 or more (15):
LNPK, FCSK, CDK8, AP2M1, DDX6, ATN1, POLR2A, POU3F3, SMARCD1, VAMP2, PIGB, AGO1, PIGP, TRPM3, SNX27

Score 0.1 to 0.3 (940):
AARS1, ABAT, ACACA, ACADL, ACADM, ACADS, ACADSB, ACADVL, ACAT2, ACO2, ACP2, ACTA1, ACTB, ACY1, ADCY6, ADK, ADSL, AGA, ALAD, ALPL, BIN1, AMT, ANK3, SLC25A4, APC,
ARL3, ARSA, ATIC, RERE, ATP1A3, ATP5F1A, ALDH7A1, ATP5F1D, ATP6V1A, ATP6V1E1, ATP7A, ATRX, KIF1A, BCKDHA, BCKDHB, BCS1L, BMPR1A, BRAF, BTD, BUB1B, CACNA1A, CACNA1B, SLC25A20, CAD, CAMK2A,
CAMK2B, CAMK2G, CASR, CBL, SERPINH1, CD59, CDC42, CFL2, CHD1, CHD3, CHD4, CHRND, CHRNE, AP1S1, CLCN4, CLCN7, CLCNKA, CLCNKB, TPP1, CLTC, COL1A1, COL1A2, COL2A1, COL6A1, COL6A2,
COL6A3, COL12A1, COL13A1, COX6B1, COX8A, COX10, COX15, CPT1A, CPT2, CRAT, CREBBP, CSF1R, CSNK2A1, CSTB, CTBP1, CTNNA2, CTNNB1, CYP24A1, CYP27A1, CYP27B1, DAG1, DBT, DCC, DDOST, DDX3X,
DDX11, DGUOK, DHCR7, DHFR, DLD, DLG3, DMD, DNM1, DMPK, DNA2, DYNC1I2, DNM2, DNMT3A, DOCK3, DPAGT1, DPYD, DYRK1A, TOR1A, ECHS1, EDN1, EEF1A2, EFNB1, EGR2, EIF2B1, EIF2S3,
ELN, EP300, ERCC2, ERCC3, ERCC6, EXT2, EZH2, BPTF, FBP1, FKTN, GPC4, FGF12, FH, FOXG1, MTOR, FUT8, GAA, GABRB1, GABRB2, GABRB3, GABRG2, GALE, GBE1, GCDH, GCSH,
GDI1, GFPT1, B4GALT1, GJB2, GPC3, GLB1, GLDC, GLE1, GLUL, GM2A, GNAI3, GNAO1, GNB1, GPX4, GRID2, GRIK2, GRIN1, GRIN2B, GRIN2D, GRM1, GTF2E2, H3-3A, HSD17B10, HADHA, HADHB,
HADH, HCFC1, HEXA, HIVEP2, HLCS, HNMT, HNRNPH2, HNRNPK, HNRNPU, HPRT1, HSPD1, NDST1, IARS1, IGF2, IGHMBP2, INPPL1, SNHG14, STT3A, ITPR1, KCNA2, KCNB1, KCNC3, KCNH1, KCNJ10, KCNMA1,
KCNQ1, KCNQ2, KCNQ3, KIF2A, KIF5A, KIF22, AFF3, LAMA2, LAMB1, LAMB2, LETM1, LIFR, LMNA, LRP5, MAG, MAN2B1, MANBA, MDH2, MECP2, MEF2C, MEFV, MGAT2, MIPEP, MITF, KMT2A,
ALDH6A1, MPI, MPV17, MPZ, MRE11, MTM1, MTR, MTRR, MT-TE, MT-TN, MT-TS1, MT-TW, MMUT, MVK, MYF6, MYH7, MYO5A, NAGA, NDN, NDUFA6, NEB, NDUFA10, NDUFB3, NDUFB8, NDUFB9,
NDUFS1, NDUFS3, NDUFV1, NDUFS4, NDUFS8, NDUFV2, NEK1, NEU1, NFIA, NFIX, NONO, NOTCH3, PNP, NPC1, NPHP1, NRAS, NTRK2, DDR2, OGDH, OPHN1, SIX6, OTX2, PRDX1, PAK1, PBX1,
PC, PCBD1, CHMP1A, PDE6D, PDHA1, PDHB, PEX1, PEX6, PEX10, PEX12, PEX13, PEX14, PGK1, PGM3, PHKB, PHKG2, PIGC, PIGH, PIK3CA, PLCB4, PLOD1, PLP1, PMM2, PMP22, EXOSC9,
POLG, POU1F1, CTSA, PPP1CB, PPP2CA, PPP2R1A, PPP2R5D, PPP3CA, PPT1, PRF1, PRKCG, PRKD1, PRNP, PRODH, PRPS1, PSAP, PSMD12, PTEN, PEX19, ABCD4, PEX2, PEX5, ALDH18A1, QARS1, RAC1,
DPF2, RET, RORA, RPL10, RPS6KA3, RPS23, CLIP1, RYR1, SARS1, SC5D, ATXN1, ATXN2, SCN1A, SCN1B, SCN2A, SCN3A, SCN8A, SCN9A, SCO1, SDHA, SDHB, SDHD, SET, SFTPC, ST3GAL3,
SIX3, SKI, SLC1A2, SLC1A3, SLC1A4, SLC6A8, SLC18A2, SLC18A3, SLC22A5, SMARCA4, SMARCB1, SMARCC2, SMN1, SMN2, SMPD1, SMS, SNRPN, SON, SOX2, SOX4, SOX5, SOX9, SOX11, SPTAN1, SRP54,
SSR4, CDKL5, STXBP1, SUOX, ABCC8, SURF1, TAF1, TBCE, TCF4, TCF20, TGFB1, TH, NKX2-1, TK2, TPI1, TPM2, TPM3, TRHR, TRPS1, TSHB, TTN, TUBB2A, UBE3A, UBTF, SLC35A2,
KDM6A, VARS1, VDR, EZR, VLDLR, VRK1, WHCR, NSD2, XPA, YWHAG, ZIC1, MKRN3, ZNF148, RNF113A, BSND, MOGS, TUBA1A, PAX8, BRPF1, ALDH5A1, TUSC3, NUP214, KMT2D, AP3B2, GAN,
LZTR1, SYN3, USP9X, RBM10, NAA10, LAGE3, ARID1A, COLQ, TRRAP, PLA2G6, LTBP4, GNPAT, CUL4B, OFD1, PRSS12, PPM1D, PEX3, CNTNAP1, ELP1, CDK10, CASK, CDK13, DCHS1, EED, GPAA1,
CRADD, TNFRSF11A, SUCLA2, DPM1, DPM2, SYNGAP1, SYNJ1, ST3GAL5, SGPL1, MCM3AP, EIF2B4, EIF2B3, EIF2B2, EIF2B5, AP1S2, HERC2, HERC1, AP3D1, SLC7A7, AIFM1, ARHGEF2, SLC33A1, LARGE1, RAB11B, AIMP1,
TRIP12, TRIP4, ZNHIT3, LONP1, NRXN1, COG1, PEX16, MED23, PIGL, PMPCB, TECR, MPDU1, GABBR2, PREPL, PUM1, CEP104, KIAA0586, PTDSS1, ZEB2, KIAA0753, TELO2, TECPR2, FIG4, WASHC5, KIF14,
MED12, SLC12A6, SCO2, GNE, MAMLD1, FARSB, DNM1L, HUWE1, TSFM, MKRN3-AS1, LRPPRC, SLC25A15, CD96, COQ7, GPHN, STAG1, SPEG, KLHL41, WARS2, ZBTB18, SLC9A6, DEAF1, SLC35A1, ARFGEF2, NPC2,
POMT1, STAMBP, CTCF, FARS2, GNB5, EBP, TBR1, STAG2, RAI1, KDM5B, CPLX1, PDE10A, CLP1, MAPRE2, TLK2, LIAS, POLR3A, KPTN, POLG2, MAN1B1, USP18, TREX1, PNKP, B4GALT7, RNF13,
MRAS, PUF60, CNKSR2, FASTKD2, MORC2, TRAK1, DHX30, RAB3GAP1, MAST1, CNOT1, KDM1A, TNIK, EMC1, IQSEC2, SPART, NFASC, POGZ, KDM6B, CIC, MAPK8IP3, PMPCA, RHOBTB2, PACS2, AGTPBP1, SATB2,
TRIM2, RPGRIP1L, WASHC4, SZT2, SYNE1, SPECC1L, MED13L, ADNP, MLYCD, SLC35A3, ETHE1, MACF1, KAT6B, ATP6V0A2, PIGN, FRRS1L, NPAP1, ATXN10, MTO1, TXN2, COG4, TMEM186, SIN3A, PARS2, MMACHC,
NECAP1, C2CD3, CNTNAP2, AUTS2, TCTN3, KIFBP, ZBTB20, FBXL4, HIBCH, VPS33B, SLC17A5, CYFIP2, TPK1, B9D1, FOXP1, UQCRQ, AHDC1, MMADHC, DIMT1, PGAP2, HTRA2, CCDC22, DCPS, OSTM1, ACAD9,
IFT81, FLVCR1, SETD2, NDUFAF4, HOOK2, GMPPB, POMT2, SLC25A24, EFEMP2, RRM2B, PNPLA8, SLC45A1, KCNK4, NSDHL, ASCC1, EXOSC3, NDUFA13, MLXIPL, TRNT1, MRPS2, SBDS, RLIM, CRBN, TACO1, GLRX5,
TMEM216, TIMMDC1, KCNK9, RSRC1, WAC, ACTL6B, HIKESHI, LARS1, TDP2, UFM1, PIGT, OTUD6B, PTRH2, MPC1, SUFU, WWOX, INPP5K, MAP3K20, ADAM22, FGFRL1, NANS, RETREG1, PRMT7, MAGEL2, TMEM106B,
GTPBP2, P4HTM, PDP1, TRIT1, AHI1, CC2D1A, QRICH1, PIGG, BCOR, NSUN2, NCAPG2, MKS1, TRMT10C, SARS2, RNF125, TMEM70, RMND1, PHIP, MSTO1, LINS1, ATAD3A, ASXL2, CWF19L1, SLC35C1, DHTKD1,
FOXRED1, POMGNT1, CHD7, OSGEP, PIGV, TRMU, PACS1, IARS2, NUP133, AGK, NGLY1, TBC1D23, LMBRD1, VPS11, TMEM165, HDAC8, ASH1L, KMT2E, ZC4H2, NDUFA12, SMG9, ALG1, LMOD3, KCNQ5, DNAJC12,
INPP5E, TWNK, FMN2, MCCC1, MRPS22, COQ8A, CCDC47, COQ9, RARS2, FERRY3, PNPLA2, VARS2, THOC2, SELENON, MCOLN1, SNX14, GATAD2B, TBC1D24, PRR12, ARID1B, KIDINS220, COG6, ARHGAP31, HECW2, HACE1,
CC2D2A, TRMT5, DOCK6, KCNT1, ZSWIM6, PRX, EPG5, PRUNE1, MPP4, SLC5A7, ELAC2, TRAPPC11, VIPAS39, PIEZO2, MCCC2, SLC39A8, IFIH1, IRF2BPL, STRA6, SIL1, MTMR14, ARV1, SLC13A3, PLEKHG2, BCL11B,
TMEM237, WNK1, CPLANE1, MRPS34, ALG8, ALG12, NDUFAF5, MBOAT7, FKRP, SLC52A2, EFL1, FAT4, SRD5A3, DYNC2H1, COLGALT1, NARS2, SNIP1, FBXO31, ALG9, EHMT1, CSPP1, TCTN2, ALG13, UBA5, ZC3H14,
DHDDS, PGAP1, EDC3, CEP290, FBXO11, ARMC9, TARS2, WDR26, FLAD1, SLC19A3, TSEN2, ASXL3, SLC2A10, LMAN2L, MED25, PUS3, C19orf12, TRAPPC9, ATRIP, RNASEH2C, BLTP1, FAR1, TRAF7, PHF6, TMEM107,
VMA22, COA8, NKX6-2, MYPN, SLC9A7, MYO18B, GTPBP3, GPT2, PIGO, MFSD2A, POMGNT2, SERAC1, COX14, REPS1, ATCAY, SHANK3, ALG2, PNPT1, UBE3B, LYRM7, SLC25A46, TMEM67, MTRFR, ATPAF2, RFT1,
NDUFAF2, COG7, STRADA, TIMM50, MARS2, PGAP3, PIGS, CEP41, FDX2, TP53RK, NACC1, ADAT3, CHST14, SLC46A1, C12orf57, TOE1, NUS1, COX20, TSEN15, SFXN4, CYP2R1, TRAPPC6B, ISCA2, MTFMT, CCDC78,
METTL23, CANT1, MICOS13, NDUFA11, B3GALT6, NAXE, TANGO2, DNAJC21, IRAK1BP1, MPLKIP, NDUFAF6, AMER1, SLC34A3, PWAR1, B3GALNT2, CEP120, VPS13B, SPRED1, LGI4, AFG2A, MMAA, BMPER, ARX, ASXL1, ARID2,
UBR1, ALG14, ARL13B, FLCN, STT3B, HEPACAM, PHACTR1, EBF3, BRWD3, NALCN, CHAMP1, KANSL1, SLC13A5, LAMA1, SLC25A42, UNC80, FAM149B1, MMAB, SNORD115-1, ASPNAT, KCNT2, CTU2, HCN1, NDUFS7, KIF7,
BOLA3, MYMK, KBTBD13, HEATR4, GTF2H5, ACOT1, SDHAF1, D2HGDH, CRPPA, UQCC3, PWRN1, SNORD116-1, PET100, RNU4ATAC, SCN1A-AS1

Disease: Generalized hypotonia
UMLS: C1858120
